Organism: Homo sapiens
Source: GenCC gene-disease validity submissions

Genes (1):
- IKBKG (inhibitor of nuclear factor kappa B kinase regulatory subunit gamma): definitive (x-linked, ClinGen) PMID:10839543 PMID:10911991; strong (x-linked, Genomics England PanelApp); strong (x-linked, Labcorp Genetics (formerly Invitae)) PMID:10839543 PMID:11047757; supportive (x-linked, Orphanet) PMID:20301645; 2 more

Disease: incontinentia pigmenti
Identifier: MONDO:0010631
